# STK32C (serine/threonine kinase 32C)

Organism: Homo sapiens
Source: KEA3, prePPI library
Content: binding partners predicted by PrePPI

Interacting proteins (376):
BUB1B, MAP2K4, ANKRD34B, ESPN, DYRK1A, MAPK8IP3, DMPK, NRK, ARHGAP23, AKT2, MAP4K4, TEC, DCLK2, MAPK6, PPFIA3, PRKCH, LIMK2, MAPK11, MAPK12, CILK1, ITK, RPS6KA5, ROCK1, ASB10, ELAVL1,
DAPK2, MAPK14, EPHA8, CSNK2A1, DAPK1, BTRC, GNAT1, RAPGEF3, MAP3K5, YWHAB, PLK5, CCND3, NEK4, CDK6, ESR1, LATS2, BRAF, NEK11, ALK, SYK, PAK3, PRKAR1B, MAP3K3, NOTCH4, RMC1,
STKLD1, TGFBR2, TSSK1B, EPHB2, PRKCG, MAP3K20, LATS1, MAP3K4, LCK, PRKACG, MYO3B, PRKAR2A, IGF1R, CDC37, GRB2, NUAK2, IRAK1, NRBP2, PAK1, MCM5, BMPR1B, TNK2, SOCS1, SRC, MAP3K11,
USH1G, SIK3, RSKR, DYRK3, PIM1, GRK6, CASKIN1, LTK, STK24, SRPK3, YWHAG, PRKACA, CDK14, MAST4, CSNK1G1, PRKCE, PKN1, GNAI2, CLK2, PPP1R12C, GRK1, RPS6KA1, RIPK1, PLK3, CAMK2G,
CDKL2, CDKL3, DCLK1, C1QBP, AKT1, MKNK2, ERBB3, RYK, CAMK2D, PLK4, DYRK1B, HIPK3, MAPK15, NIM1K, PRKAB1, CDK5R1, CDK9, MAPKAPK5, CELSR1, MAPK4, STK4, MARK3, MAP3K8, AURKB, MAP3K12,
CLK3, CCNB1, RPS6KB2, CSNK2A3, SCYL2, NYAP1, PRKG1, NEK10, PRKCZ, MAK, PRKACB, KSR2, MKNK1, PPP1R16A, CAMK1, PRKAR2B, ANKRD37, ERBB2, PDPK2P, GRK5, BMPR2, CDK1, CAMKV, MAPK3, MAP2K5,
STK11, TRIM28, LRRK1, PLK1, PRKG2, ABTB2, MARK1, RIPK2, FGFR2, CDK5, SIK1, TRIB3, RPS6KB1, RAF1, PRKD1, ABL1, NOTCH1, IRS4, CCND1, JAK2, GIT1, CAMKK2, MAP3K19, NLK, MYLK2,
MAP4K5, PRKAA2, CCNP, ESPNL, RPS6KA4, STAT1, KSR1, GRK2, ULK2, MYLK, PTK6, MAPKAPK2, PSKH1, DDR2, DCLK3, CSK, GUCY2F, STRN4, PLS3, GRK4, CDC42BPG, RPS6KA2, NTRK1, WDR54, AMHR2,
STK35, KIT, CDC42BPA, TSSK2, CDK16, CSNK1A1, STK40, RBBP4, HSP90AB1, TRIB2, MADD, AKT3, MAPK7, SFN, DYRK4, MYLK3, MASTL, MAP2K3, ABL2, MAP3K6, TTBK1, SRPK1, PRKCD, MELK, MOS,
FYN, MARK2, FES, AJAP1, PTK7, IKBKB, MAP4K2, ANKRD24, MAP3K10, DMRTB1, NEK6, CAMK2A, CHUK, CDKL1, SRPK2, AAK1, PDGFRB, PAK2, HIPK4, CDK18, MAPK8IP1, MIB2, PAK6, GNAO1, CDK11A,
ULK1, PRKCI, MAPK8, CAMKK1, SRMS, DYRK2, MAST3, CHEK1, MAP3K7, STK3, MAP3K2, PRKCQ, JAK3, EP300, CASK, MAST1, AURKC, RPS6KL1, RIPK3, STK36, SBK2, MATK, PAK4, HUNK, YWHAE,
ASB16, MAST2, GNB1, NRBP1, MAPK10, CIT, ILK, CSNK1E, PTK2B, STK32C, PAK5, SPEG, MAPK9, PDPK1, CDKL4, RPS6KA3, MAP2K1, OBSCN, ERN2, ANK2, HSP90AA1, TSSK6, SNRK, GSK3B, BRSK1,
PRKD3, PRKAA1, YWHAQ, DGKZ, AURKA, WNK2, PSKH2, STK26, MAPK1, CSNK1A1L, MAP4K1, ULK4, GRK7, PNCK, CDK13, MARK4, RET, PHKG2, FDFT1, MAP3K14, DAPK3, NEK3, NUAK1, LIMK1, TAOK1,
ASB18, OXSR1, PHKG1, PTK2, HIPK2, NEK5, GNB2, GNAZ, EGFR, TRIB1, NEK8, SPTAN1, STK25, IKBKE, KALRN, SGK2, INSR, SBK1, MAPK13, RPS6KA6, PRKCA, ASPG, GNAS, MAP2K2, MAP3K13,
MAP2K7, NPR1, EPHA10, BRSK2, GSK3A, CAMK1D, MAP2K6, SGK3, PRKCB, TESK1, CSNK1D, CDK10, CDKN2A, CDK2, NEK9, PKN3, TSSK4, CDK11B, TRIO, CDK4, MAP3K21, HCK, PLK2, CDK5R2, MAP3K15,
PRKD2
